Disease: Erythema
Species: Homo sapiens
Database: Rat Genome Database disease ontology annotations
Description: Redness of the skin produced by congestion of the capillaries. This condition may result from a variety of causes.
Identifier: DOID:9006976
Synonyms: Erythemas
Parent terms: is a skin disease
Child terms with annotated genes: erythema multiforme (52); erythrokeratodermia variabilis (9); Sweet syndrome (5); erythema nodosum (9); erythema infectiosum (1); Keratolytic Winter Erythema (1); Epidermolysis Bullosa Simplex 2E with Migratory Circinate Erythema (1)
Evidence codes: EXP inferred from experiment; IAGP association of genotype and phenotype

Genes annotated directly (9):
- ACSL4 (acyl-CoA synthetase long chain family member 4): EXP from CTD PMID:15108178
- C9 (complement C9): EXP from CTD PMID:11359403
- CAMP (cathelicidin antimicrobial peptide): EXP from CTD PMID:35926563
- COL2A1 (collagen type II alpha 1 chain): EXP from CTD PMID:25194622
- FECH (ferrochelatase): IAGP from ClinVar PMID:11753383; IAGP from ClinVar PMID:25741868
- FERMT1 (FERM domain containing kindlin 1): IAGP PMID:12668616
- GNAQ (G protein subunit alpha q): IAGP from ClinVar PMID:23656586
- PSEN1 (presenilin 1): IAGP from ClinVar PMID:24121961
- XRCC1 (X-ray repair cross complementing 1): EXP from CTD PMID:24594932

Further genes annotated to more specific terms (75):
- ALB (albumin)
- AP1S1 (adaptor related protein complex 1 subunit sigma 1)
- APCS (amyloid P component, serum)
- C1QA (complement C1q A chain)
- C1QC (complement C1q C chain)
- C3 (complement C3)
- CAV1 (caveolin 1)
- CD40 (CD40 molecule)
- CD40LG (CD40 ligand)
- CD8A (CD8 subunit alpha)
- CDKN2B (cyclin dependent kinase inhibitor 2B)
- CELF2 (CUGBP Elav-like family member 2)
- CFB (complement factor B)
- CFHR1 (complement factor H related 1)
- CFP (complement factor properdin)
- CLU (clusterin)
- COPS5 (COP9 signalosome subunit 5)
- CRP (C-reactive protein)
- CSF3 (colony stimulating factor 3)
- CTNNB1 (catenin beta 1)
- CTSB (cathepsin B)
- CUL1 (cullin 1)
- CUL4A (cullin 4A)
- DERL1 (derlin 1)
- DOCK11 (dedicator of cytokinesis 11)
- ELMO1 (engulfment and cell motility 1)
- EP300 (EP300 lysine acetyltransferase)
- FBXO6 (F-box protein 6)
- GJA1 (gap junction protein alpha 1)
- GJB3 (gap junction protein beta 3)
- GJB4 (gap junction protein beta 4)
- GSTM1 (glutathione S-transferase mu 1)
- HLA-A (major histocompatibility complex, class I, A)
- HLA-B (major histocompatibility complex, class I, B)
- HLA-C (major histocompatibility complex, class I, C)
- HLA-DQB1 (major histocompatibility complex, class II, DQ beta 1)
- IFNA2 (interferon alpha 2)
- IFNG (interferon gamma)
- KDSR (3-ketodihydrosphingosine reductase)
- KRT5 (keratin 5)
- KRT83 (keratin 83)
- LBP (lipopolysaccharide binding protein)
- LOC126862264
- LRG1 (leucine rich alpha-2-glycoprotein 1)
- LTA (lymphotoxin alpha)
- MASP2 (MBL associated serine protease 2)
- MEFV (MEFV innate immunity regulator, pyrin)
- MIF (macrophage migration inhibitory factor)
- MIR18A (microRNA 18a)
- MMP2 (matrix metallopeptidase 2)
- MMP9 (matrix metallopeptidase 9)
- NEDD4 (NEDD4 E3 ubiquitin protein ligase)
- NFKBIZ (NFKB inhibitor zeta)
- NIPAL4 (NIPA like domain containing 4)
- NOS2 (nitric oxide synthase 2)
- NUCB1 (nucleobindin 1)
- ORM1 (orosomucoid 1)
- ORM2 (orosomucoid 2)
- PARP1 (poly(ADP-ribose) polymerase 1)
- PERP (p53 apoptosis effector related to PMP22)
- PML (PML nuclear body scaffold)
- PROS1 (protein S)
- PSMB8 (proteasome 20S subunit beta 8)
- PSMC5 (proteasome 26S subunit, ATPase 5)
- PTGER3 (prostaglandin E receptor 3)
- PTGIS (prostaglandin I2 synthase)
- RB1 (RB transcriptional corepressor 1)
- RBX1 (ring-box 1)
- TNF (tumor necrosis factor)
- TNFRSF13B (TNF receptor superfamily member 13B)
- TRPM4 (transient receptor potential cation channel subfamily M member 4)
- VCP (valosin containing protein)
- VDR (vitamin D receptor)
- VEGFA (vascular endothelial growth factor A)
- VWF (von Willebrand factor)
